Organism: Caenorhabditis elegans
Source: Alliance of Genome Resources disease annotations
Evidence codes: IEA electronic annotation

Associated genes (1):
- sta-1 (Signal transducer and activator of transcription 1): implicated via orthology, IEA based on STAT6 (Hsa)

Disease: urinary schistosomiasis
A schistosomiasis that involves parasitic infection of the urinary tract caused by a digenetic trematode Schistosoma haematobium causing cystitis, ureteritis, fibrosis of the bladder and haematuria, which can progress to bladder cancer.
Identifier: DOID:1394
Synonyms: bladder schistosomiasis; cystitis with bilharziasis; schistosoma haematobium; schistosoma hematobium infection; Schistosoma hematobium infectious disease; schistosomiasis due to schistosoma haematobium
Parent terms: is a urinary tract infection; is a schistosomiasis; is a bladder disease
